Organism: Saccharomyces cerevisiae S288C
Source: Alliance of Genome Resources disease annotations
Further genes annotated only to more specific terms: 352
Evidence codes: IEA electronic annotation

Associated genes (4):
- KSS1 (mitogen-activated serine/threonine-protein kinase KSS1): marker via orthology, IEA based on Mapk1 (Rno)
- FUS3 (mitogen-activated serine/threonine-protein kinase FUS3): marker via orthology, IEA based on Mapk1 (Rno)
- AQY1 (Aqy1p): implicated via orthology, IEA based on Aqp2 (Rno)
- YLL053C (uncharacterized protein): implicated via orthology, IEA based on Aqp2 (Rno)

Disease: urinary system disease
A disease of anatomical entity that is located in kidney, ureter, bladder and urethra.
Identifier: DOID:18
Synonyms: ABNORMALITY OF THE URINARY SYSTEM; non-neoplastic urinary tract disease; urinary system disorder; urinary tract disease; urological disease; urological diseases
Parent terms: is a Urogenital Diseases
Child terms with annotated genes: urolithiasis (15); urinary tract infection (4); ureteral disease (30); bladder disease (81); urinary system cancer (125); urinary tract obstruction (17); kidney disease (325); urinary system benign neoplasm (3); urethral disease (3); Urination Disorders (67)
